BCL11A (BCL11 transcription factor A)
Homo sapiens, ChEA3 tissue library, pancreas

Content: genes co-expressed with the factor in samples of this tissue

Co-expressed genes (300):
GAPT, STAP1, DOCK8, SNX20, CYTIP, TRGC2, CD48, IRF4, IKZF1, RCSD1, EVI2B, BTLA, LILRA4, JAML, ARHGAP25, TAGAP, TRAF3IP3, DOCK2, CD52, KLRB1, RIPOR2, TIPE2, GIMAP7, SEPTIN6, NFATC3,
PTPRCAP, AL078584.1, PIK3CG, APBB1IP, IRF8, TMEM71, GMFG, STK17B, IL16, LY86, SASH3, AIF1, GIMAP4, MATK, PRKCB, P2RY10, ZEB2, RASSF2, PYHIN1, ARHGAP15, TRAT1, LCP2, PIK3R5, HCLS1, SP140,
NHSL2, TRAC, PLEK, BTK, MNDA, GVINP1, TASL, GYPC, BCL11B, LCP1, TBX21, NKG7, IPCEF1, NCKAP1L, BANK1, BCL2, FLI1, SLA, CALHM6, GPSM3, IRAG2, DOK2, GPR65, CX3CR1, FYB1,
C19orf38, FCRL6, AC013264.1, RUBCNL, GPR174, TYROBP, GIMAP6, TCL1A, GIMAP5, WAS, CD2, TNFSF8, FGR, GIMAP1, CELF2, NCF1B, EVI2A, THEMIS, ARHGEF6, PRKCQ, CYRIA, C1orf162, ARL11, SKAP1, TRGV7,
MEF2C, CTB-133G6.1, H4C13, ICAM3, SH2D1A, GIMAP2, CXCR2, MBNL3, FAM78A, ARHGDIB, CEACAM21, GIMAP8, STX11, TFEC, NCR1, CD3E, CST7, CLEC10A, GZMH, CD5L, SLAMF1, PAX5, MEFV, SLAMF6, FNBP1,
NCF1, WIPF1, HVCN1, LSP1, ZCCHC7, ADGRE1, FABP4, PPP1R16B, EPB41, UBASH3A, PIP4K2A, RAB8A, CD46P1, NFATC2, ABI3, H2AC8, BIN2, GZMA, CD53, MYO1G, SCLT1, RP11-206L10.8, GAB3, ERG, MPEG1,
CCL14, FCGR3B, MORC3, ZNF831, RP11-75L1.2, PHOSPHO1, ANO2, PTPRC, GNLY, WDFY4, S100A8, NCF2, CD247, SIGLEC17P, SAMSN1, LYN, FCGR3A, PTPN22, HCK, FLACC1, H2AC16, LRRK2, L3MBTL3, STK4, CD37,
C1orf115, AC009950.1, CD244, MYL4, TRIM58, S100A9, STK10, C11orf21, CASP1, IRF2, GZMB, IKZF3, TRAK2, LST1, P2RY13, XXBAC-BCX360G3.2, XXBAC-BPG554J19.2, H2BC7, GNGT2, PREX2, CD28, AQP9, ABCD2, H3C11, MEOX2,
H1-3, SIGLEC9, FAM107A, GYPB, ZNF366, CD180, ARHGAP9, PCMTD1, MOB3A, AKNA, CYBB, HBA2, HLA-DPB1, TRBC1, BCL2L2-PABPN1, LAIR2, CXCR1, PRF1, FTH1P22, BTNL10P, S100A12, NFE2, FAM30C, ZNF75A, IL2RB,
NCF4, CCDC69, SMAP2, FPR1, DNASE1L3, DTHD1, RHOH, NCF1C, HACD4, ADGRE3, MYO1F, KLF1, NLRC4, GYPA, FCN1, RASGRP4, AC005086.3, BCL2A1, RP11-849F2.7, FASLG, PTPN6, PSTPIP1, OR2W3, LILRA1, SPTA1,
SH2D3C, MYCT1, NIN, H2AC17, GIT2, TXK, RP11-1094M14.8, TBC1D31, FGFBP2, HBA1, ANP32B, SNCA, SSH2, TRGV4, GBP5, RAB37, BANP, H2AC21, CD300A, MSX2P1, RNY4P13, AP1S2, CARD8, ALAS2, CLEC12A,
LUC7L2, IFIT1B, EPSTI1, H2AC14, CEACAM3, PRKCH, TRGC1, AOAH, TIFAB, TLR4, CCL4, KLRC4-KLRK1, FAM13B, RP11-632K20.7, CLIC2, JAK2, LYL1, H2AC20, NME8, TCF15, SLFN14, CYFIP2, SPIC, MIER1, BEND4
